Bundle-Branch Block
Homo sapiens, Enrichr library DisGeNET

Set type: genes associated with a disease
Resource: https://www.disgenet.org

Genes (9):
- BRAF (B-Raf proto-oncogene, serine/threonine kinase)
- CTNNA3 (catenin alpha 3)
- GLA (galactosidase alpha)
- GPC3 (glypican 3)
- GPC4 (glypican 4)
- NKX2-5 (NK2 homeobox 5)
- PTPN11 (protein tyrosine phosphatase non-receptor type 11)
- RAF1 (Raf-1 proto-oncogene, serine/threonine kinase)
- SCN1B (sodium voltage-gated channel beta subunit 1)
